TG(14:1(9Z)/18:0/20:3n6)
Homo sapiens, Harmonizome dataset HMDB Metabolites of Enzymes

Link: http://www.hmdb.ca/metabolites/HMDB47804
Set type: metabolite
Association: protein-metabolite associations by manual literature curation
Measurement: association by literature curation

Genes (34):
MOGAT1 MTTP DGAT2 CPT2 APOA1 APOB DGAT1 APOE CD36 LIPA CETP CEL LIPG PNLIPRP1 SLC27A1 MGLL PNPLA4 CPT1A PNPLA3 LPL MOGAT3 MOGAT2 PNLIP LIPF LIPE
CPT1B PNLIPRP2 LIPC PLB1 APOA4 CES1 P4HB APOC3 APOA5
